Agaricus campestris: curated Gene Ontology annotations
Source: UniProt-GOA
Evidence codes: EXP inferred from experiment; ISS sequence or structural similarity

pyranose dehydrogenase (acceptor) activity (molecular function, GO:0033718)
- pdh1 (Pyranose dehydrogenase): enables, EXP PMID:24970179

extracellular region (cellular component, GO:0005576)
- pdh1: located in, ISS
